Organism: Homo sapiens
Source: Gene Ontology annotations
Aspect: biological process
Evidence codes: HDA high-throughput direct assay; IBA biological aspect of ancestor; IDA direct assay; IEA electronic annotation; IMP mutant phenotype; ISS sequence or structural similarity; NAS non-traceable author statement

Genes annotated directly (25):
- ACTN1 (actinin alpha 1): involved in, IMP PMID:16807302; IEA
- ACTN2 (actinin alpha 2): involved in, IMP PMID:16807302; IEA
- ACTN3 (actinin alpha 3): involved in, IMP PMID:16807302
- ARHGEF7 (Rho guanine nucleotide exchange factor 7): involved in, HDA (part of fibroblast) PMID:21423176
- BCR (BCR activator of RhoGEF and GTPase): involved in, IMP PMID:23940119
- CDH11 (cadherin 11): involved in, IMP PMID:33811546
- CORO2B (coronin 2B): involved in, IBA
- CTTN (cortactin): involved in, ISS; IEA
- DLC1 (DLC1 Rho GTPase activating protein): involved in, ISS
- FERMT2 (FERM domain containing kindlin 2): involved in, IMP (occurs in keratinocyte) PMID:21356350; ISS; IEA
- ITGA2 (integrin subunit alpha 2): involved in, IEA
- PEAK1 (pseudopodium enriched atypical kinase 1): involved in, IMP PMID:23105102
- PIP5K1A (phosphatidylinositol-4-phosphate 5-kinase type 1 alpha): involved in, IMP PMID:20660631
- PTPRK (protein tyrosine phosphatase receptor type K): involved in, IMP PMID:15899872
- RCC2 (regulator of chromosome condensation 2): involved in, IDA PMID:19738201
- RHOD (ras homolog family member D): involved in, IMP PMID:23087206
- SORBS1 (sorbin and SH3 domain containing 1): involved in, ISS
- SRC (SRC proto-oncogene, non-receptor tyrosine kinase): involved in, IMP PMID:21411625
- TAOK2 (TAO kinase 2): involved in, IDA PMID:10660600
- TESK2 (testis associated actin remodelling kinase 2): involved in, ISS; IEA
- THSD1 (thrombospondin type 1 domain containing 1): involved in, IDA PMID:29069646
- THY1 (Thy-1 cell surface antigen): involved in, ISS
- TRIP6 (thyroid hormone receptor interactor 6): involved in, NAS PMID:14688263
- TSPAN11 (tetraspanin 11): involved in, ISS; IEA
- WHAMM (WASP homolog associated with actin, golgi membranes and microtubules): involved in, IMP PMID:23087206

GO term: focal adhesion assembly
The aggregation and bonding together of a set of components to form a focal adhesion, a complex of intracellular signaling and structural proteins that provides a structural link between the internal actin cytoskeleton and the ECM, and also function as a locus of signal transduction activity.
Identifier: GO:0048041
Parent terms: is a cell-substrate junction assembly; part of cell-matrix adhesion
